Organism: Homo sapiens
Source: Gene Ontology annotations
Aspect: biological process
Evidence codes: IDA direct assay; IEA electronic annotation; IMP mutant phenotype; ISS sequence or structural similarity

Genes annotated directly (6):
- TMEM41B (transmembrane protein 41B): involved in, IDA in interaction with taxon 2697049 PMID:34043740
- PHB1 (prohibitin 1): involved in, ISS; IEA
- VAPB (VAMP associated protein B and C): involved in, IDA PMID:19515777
- FBXL2 (F-box and leucine rich repeat protein 2): involved in, IMP in interaction with taxon 31646 PMID:15893726; IMP in interaction with taxon 31647 PMID:15893726
- DDX56 (DEAD-box helicase 56): acts upstream of negative effect, IMP PMID:33109765
- FMR1 (fragile X messenger ribonucleoprotein 1): involved in, IMP PMID:24514761

GO term: host-mediated perturbation of viral RNA genome replication
A process in which a host organism alters or subverts viral RNA genome replication.
Identifier: GO:0044830
Synonyms: modulation by host of viral RNA genome replication; regulation by host of viral RNA genome replication
Parent terms: is a host-mediated perturbation of viral process
Regulates: regulates viral RNA genome replication
